Organism: Mus musculus
Source: Alliance of Genome Resources curated wild-type expression
Aspect: anatomical structure

Genes expressed here (12):
- Extl1 (exostosin-like glycosyltransferase 1): (TS21, RNA in situ) PMID:10878610
- Col2a1 (collagen, type II, alpha 1): (TS21, RNA in situ) PMID:10631181
- Gli1 (GLI-Kruppel family member GLI1): (TS21, RNA in situ) PMID:11850178; (TS21, RNA in situ) PMID:11472848
- Gli2 (GLI-Kruppel family member GLI2): (TS21, RNA in situ) PMID:11472848
- Ihh (Indian hedgehog): (TS21, RNA in situ) PMID:11850178
- Runx2 (runt related transcription factor 2): (TS21, RNA in situ) PMID:11969258
- Tcf7l2 (transcription factor 7 like 2, T cell specific, HMG box): (TS21, RNA in situ) PMID:9784592
- Runx3 (runt related transcription factor 3): (TS21, RNA in situ) PMID:11969258
- Irx1 (Iroquois homeobox 1): (TS21, RNA in situ) PMID:11472848
- Rarg (retinoic acid receptor, gamma): (TS21, immunohistochemistry) PMID:9240560
- Rara (retinoic acid receptor, alpha): (TS21, immunohistochemistry) PMID:9240560
- Papss2 (3'-phosphoadenosine 5'-phosphosulfate synthase 2): (TS21, RNA in situ) PMID:17436279

Further genes annotated to more specific terms (1):
Sox9

Structure: forelimb phalanx pre-cartilage condensation
Identifier: EMAPA:32639
Parent terms: is a forelimb digit pre-cartilage condensation; part of forelimb digit
Child terms with annotated genes: forelimb digit 1 phalanx pre-cartilage condensation (2); forelimb digit 2 phalanx pre-cartilage condensation (2); forelimb digit 3 phalanx pre-cartilage condensation (2); forelimb digit 4 phalanx pre-cartilage condensation (2); forelimb digit 5 phalanx pre-cartilage condensation (2)
